optic chiasma development (GO:0061360)
Mus musculus, miEAA, GO Annotations indirect mature

microRNAs (8):
mmu-miR-129-5p, mmu-miR-1962, mmu-miR-335-3p, mmu-miR-344g-3p, mmu-miR-3470a, mmu-miR-485-5p, mmu-miR-760-3p, mmu-miR-879-5p
